GTPase activity (GO:0003924)
Caenorhabditis elegans, WormEnrichr library Coexpression Predicted GO Molecular Function 2018

Set type: genes predicted for the term from their co-expression with genes already linked to it

Genes (174):
stn-1, tbc-16, cpna-4, ceh-20, gpcp-1, sad-1, sod-4, flp-21, lgc-41, egl-3, snt-4, exp-2, cal-4, kvs-3, pag-3, lgc-10, ser-2, unc-47, eat-4, ckk-1, lgc-56, dop-1, flp-9, ptl-1, flp-18,
gpa-7, tub-1, marc-5, cpna-5, gbb-1, npr-1, H10E21.5, cka-2, C09G1.4, cdk-14, unc-2, flp-1, unc-10, rab-3, lgc-57, cha-1, snt-3, dop-2, clip-1, twk-7, cal-2, cho-1, dyn-1, pmk-2, ncx-4,
lgg-2, pcdr-1, flp-7, unc-43, amt-3, cat-1, tli-1, aat-5, npr-3, ccb-1, sek-1, shw-1, odr-3, lgc-39, saeg-2, ckr-2, M03C11.1, flp-22, hst-3.2, unc-14, gpa-2, unc-129, klc-2, unc-7, zfp-1,
tyra-3, his-71, glr-3, cfi-1, trp-1, seb-3, gpa-3, ldb-1, mgl-3, tyra-2, sem-4, kcnl-1, arrd-17, acr-19, unc-58, cal-8, mapk-15, rab-28, sulp-1, tbc-8, tpa-1, twk-17, trk-1, kvs-2, tba-5,
cest-19, dop-6, pef-1, trp-2, gpa-14, unc-86, snt-1, cnb-1, sbt-1, sta-1, egl-21, che-7, mod-1, F21D12.3, lgc-58, npr-27, shl-1, let-60, rab-37, npr-18, gar-2, F10E7.9, snt-7, sup-12, dsh-1,
K03A1.4, kcnl-2, egl-47, pitp-1, ida-1, lgc-30, aex-3, B0198.3, ags-3, pmk-3, atat-2, lgc-46, gar-1, inx-1, exc-9, daf-19, nhr-6, abts-3, jnk-1, ceh-17, daf-37, unc-103, pde-1, dct-1, unc-18,
syd-9, cmk-1, alr-1, ubc-17, syd-1, glc-4, kcnl-4, gar-3, unc-9, odr-10, avr-14, glc-3, dop-5, irk-1, efn-2, dgk-1, lgc-55, ubc-21, pdfr-1, rgs-1, aex-6, mvk-1, unc-108, madd-2
